Human group 1 coronavirus associated with pneumonia ORF 1a
Homo sapiens, Enrichr library Virus-Host PPI P-HIPSTer 2020

Set type: human proteins that interact, or are predicted to interact, with a virus or viral protein
Resource: http://phipster.org/

Genes (106):
ABI2, AP2A1, APOBEC3C, APP, ARHGEF11, ARHGEF4, ATM, ATXN3, B2M, BAG3, BAG6, BRCA1, CD8A, CHRNB1, CSNK2A1, CTNNB1, CUL3, DAAM1, DIAPH1, DIDO1, DTX3, EGFR, ELAVL1, ENAH, EP300,
EPS15, ESR1, EVL, EZR, FAF1, FASLG, FMNL1, FN1, GRB2, HDAC1, HGS, HSP90AA1, HSP90AB1, HSPA4, HSPA5, HSPA8, ISG15, ITGA4, KIR3DS1, LILRB1, MACROH2A1, MAP3K1, MDM2, MLH1, MSN,
MYH9, NAGK, NEDD8, NF2, NPM1, PAICS, PALLD, PDE4D, PEX3, PFAS, PLS3, PPP2R1A, PRPF31, PSMD1, PSMD4, RAD23A, RAD23B, RANBP2, RB1, RBL1, RBL2, RPL35, RPS27A, SFN, SPTAN1,
SQSTM1, SRC, SRPK2, STAT1, STAT3, SUMO1, SUMO2, TERF1, TERF2, TRIM28, TSG101, UBA1, UBA52, UBB, UBC, UBD, UBQLN1, UBQLN2, UBTD1, UIMC1, VARS1, VCAM1, WASF1, YLPM1, YWHAB,
YWHAE, YWHAG, YWHAH, YWHAQ, YWHAZ, ZFAND4
